# immunodeficiency 42

Organism: Drosophila melanogaster
Source: Alliance of Genome Resources disease annotations
Evidence codes: IEA electronic annotation

A primary immunodeficiency disease characterized by onset in infancy of increased susceptibility to mycobacterial and candidal infections that has material basis in homozygous or compound heterozygous mutation in the RORC gene on chromosome 1q21.3.

Associated genes (1):
- Hr3 (Hormone receptor 3): implicated via orthology, IEA based on RORC (Hsa)

Identifier: DOID:0111940
Synonyms: autosomal recessive mendelian susceptibility to mycobacterial diseases due to complete RORgamma receptor deficiency; autosomal recessive MSMD due to complete RORgamma receptor defiency; autosomal recessive primary immunodeficiency due to RORC mutation; IMD42
Parent terms: is a autosomal recessive disease; is a primary immunodeficiency disease
